Regulator: PCGF6 (polycomb group ring finger 6)
Species: Homo sapiens
Database: RegNetwork

Targets (4):
KDM5D, CDK7, E2F6, RNF2
